Organism: Homo sapiens
Source: miEAA, GO Annotations indirect mature

microRNAs (284):
hsa-let-7c-5p, hsa-let-7f-5p, hsa-miR-1-3p, hsa-miR-106a-5p, hsa-miR-106b-3p, hsa-miR-106b-5p, hsa-miR-10a-3p, hsa-miR-1193, hsa-miR-1233-5p, hsa-miR-124-3p, hsa-miR-1249-5p, hsa-miR-1269a, hsa-miR-1269b, hsa-miR-1273h-5p, hsa-miR-1275, hsa-miR-1288-5p, hsa-miR-1294, hsa-miR-1296-5p, hsa-miR-1299, hsa-miR-1304-3p, hsa-miR-1305, hsa-miR-130b-5p, hsa-miR-1321, hsa-miR-137-3p, hsa-miR-1468-3p,
hsa-miR-149-3p, hsa-miR-149-5p, hsa-miR-150-5p, hsa-miR-155-5p, hsa-miR-15a-5p, hsa-miR-15b-3p, hsa-miR-16-5p, hsa-miR-17-5p, hsa-miR-1827, hsa-miR-185-5p, hsa-miR-186-3p, hsa-miR-186-5p, hsa-miR-18a-3p, hsa-miR-1910-3p, hsa-miR-1914-5p, hsa-miR-193b-3p, hsa-miR-197-3p, hsa-miR-19a-3p, hsa-miR-19b-3p, hsa-miR-200a-3p, hsa-miR-204-5p, hsa-miR-20a-5p, hsa-miR-20b-5p, hsa-miR-211-5p, hsa-miR-216b-5p,
hsa-miR-218-5p, hsa-miR-222-3p, hsa-miR-23a-3p, hsa-miR-23b-3p, hsa-miR-24-3p, hsa-miR-2467-3p, hsa-miR-26a-5p, hsa-miR-302a-3p, hsa-miR-302b-3p, hsa-miR-302c-3p, hsa-miR-302c-5p, hsa-miR-302d-3p, hsa-miR-302e, hsa-miR-30b-3p, hsa-miR-30c-1-3p, hsa-miR-30c-2-3p, hsa-miR-3122, hsa-miR-3124-3p, hsa-miR-3125, hsa-miR-3126-5p, hsa-miR-3127-5p, hsa-miR-3136-3p, hsa-miR-3136-5p, hsa-miR-324-3p, hsa-miR-331-3p,
hsa-miR-335-5p, hsa-miR-338-3p, hsa-miR-3614-5p, hsa-miR-363-5p, hsa-miR-3649, hsa-miR-3650, hsa-miR-3689a-3p, hsa-miR-3689b-3p, hsa-miR-3689c, hsa-miR-370-5p, hsa-miR-372-3p, hsa-miR-373-3p, hsa-miR-378j, hsa-miR-3913-5p, hsa-miR-3914, hsa-miR-3916, hsa-miR-3929, hsa-miR-3938, hsa-miR-412-3p, hsa-miR-4257, hsa-miR-4267, hsa-miR-4271, hsa-miR-4282, hsa-miR-4284, hsa-miR-4306,
hsa-miR-4307, hsa-miR-4310, hsa-miR-4311, hsa-miR-4316, hsa-miR-4329, hsa-miR-4428, hsa-miR-4439, hsa-miR-4453, hsa-miR-4476, hsa-miR-4478, hsa-miR-4481, hsa-miR-4482-3p, hsa-miR-4506, hsa-miR-450a-1-3p, hsa-miR-4510, hsa-miR-4513, hsa-miR-4514, hsa-miR-4520-2-3p, hsa-miR-4524a-3p, hsa-miR-4525, hsa-miR-4529-3p, hsa-miR-4533, hsa-miR-4536-3p, hsa-miR-4538, hsa-miR-4644,
hsa-miR-4649-3p, hsa-miR-4651, hsa-miR-4659a-5p, hsa-miR-4659b-5p, hsa-miR-4665-5p, hsa-miR-4675, hsa-miR-4676-5p, hsa-miR-4679, hsa-miR-4688, hsa-miR-4692, hsa-miR-4693-3p, hsa-miR-4716-5p, hsa-miR-4722-5p, hsa-miR-4723-5p, hsa-miR-4725-3p, hsa-miR-4728-5p, hsa-miR-4729, hsa-miR-4731-5p, hsa-miR-4739, hsa-miR-4745-5p, hsa-miR-4747-5p, hsa-miR-4752, hsa-miR-4753-3p, hsa-miR-4755-5p, hsa-miR-4756-5p,
hsa-miR-4768-3p, hsa-miR-4776-3p, hsa-miR-4780, hsa-miR-4782-5p, hsa-miR-483-3p, hsa-miR-484, hsa-miR-485-5p, hsa-miR-486-3p, hsa-miR-490-3p, hsa-miR-5000-5p, hsa-miR-5006-3p, hsa-miR-5008-5p, hsa-miR-5009-5p, hsa-miR-5010-5p, hsa-miR-505-3p, hsa-miR-512-3p, hsa-miR-516b-5p, hsa-miR-517a-3p, hsa-miR-517b-3p, hsa-miR-517c-3p, hsa-miR-518a-5p, hsa-miR-5192, hsa-miR-5193, hsa-miR-5195-5p, hsa-miR-5196-5p,
hsa-miR-519d-3p, hsa-miR-520a-3p, hsa-miR-520b-3p, hsa-miR-520c-3p, hsa-miR-520d-3p, hsa-miR-520e-3p, hsa-miR-520g-3p, hsa-miR-520h, hsa-miR-526b-3p, hsa-miR-527, hsa-miR-543, hsa-miR-548aj-5p, hsa-miR-548ao-5p, hsa-miR-548aw, hsa-miR-548ax, hsa-miR-548f-5p, hsa-miR-548g-5p, hsa-miR-548x-5p, hsa-miR-5584-3p, hsa-miR-5585-5p, hsa-miR-5589-5p, hsa-miR-5590-5p, hsa-miR-5680, hsa-miR-5698, hsa-miR-5706,
hsa-miR-575, hsa-miR-583, hsa-miR-608, hsa-miR-6127, hsa-miR-6129, hsa-miR-6130, hsa-miR-6133, hsa-miR-615-3p, hsa-miR-623, hsa-miR-625-5p, hsa-miR-6500-3p, hsa-miR-6507-5p, hsa-miR-6511a-5p, hsa-miR-6513-5p, hsa-miR-653-3p, hsa-miR-660-3p, hsa-miR-665, hsa-miR-671-5p, hsa-miR-6716-5p, hsa-miR-6731-5p, hsa-miR-6743-5p, hsa-miR-6745, hsa-miR-6758-5p, hsa-miR-6760-5p, hsa-miR-6778-5p,
hsa-miR-6779-5p, hsa-miR-6780a-5p, hsa-miR-6780b-3p, hsa-miR-6780b-5p, hsa-miR-6782-5p, hsa-miR-6785-5p, hsa-miR-6788-5p, hsa-miR-6797-5p, hsa-miR-6798-5p, hsa-miR-6799-5p, hsa-miR-6801-5p, hsa-miR-6808-5p, hsa-miR-6814-5p, hsa-miR-6818-5p, hsa-miR-6821-5p, hsa-miR-6832-3p, hsa-miR-6833-5p, hsa-miR-6839-5p, hsa-miR-6847-5p, hsa-miR-6855-3p, hsa-miR-6856-5p, hsa-miR-6857-3p, hsa-miR-6859-5p, hsa-miR-6861-3p, hsa-miR-6867-5p,
hsa-miR-6868-3p, hsa-miR-6870-5p, hsa-miR-6871-5p, hsa-miR-6873-5p, hsa-miR-6875-5p, hsa-miR-6876-5p, hsa-miR-6881-3p, hsa-miR-6883-5p, hsa-miR-6893-5p, hsa-miR-7106-5p, hsa-miR-7111-5p, hsa-miR-7155-3p, hsa-miR-7157-5p, hsa-miR-7159-3p, hsa-miR-7160-5p, hsa-miR-760, hsa-miR-7847-3p, hsa-miR-7850-5p, hsa-miR-7977, hsa-miR-8058, hsa-miR-8063, hsa-miR-8070, hsa-miR-8071, hsa-miR-8085, hsa-miR-877-3p,
hsa-miR-887-5p, hsa-miR-9-5p, hsa-miR-92a-3p, hsa-miR-92b-3p, hsa-miR-93-5p, hsa-miR-940, hsa-miR-943, hsa-miR-9500, hsa-miR-98-5p

microRNA set: actomyosin (GO:0042641)
